# TXK (TXK tyrosine kinase)

Organism: Homo sapiens
Source: KEA3, STRING library
Content: functional partners from STRING

Associated proteins (1153):
A1BG-AS1, ABI1, ABI2, ABI3, ACAD9, ACAP1, ACER3, ACSF3, ACSS2, ACTR1A, ACVR2A, ACVR2B, ADAD1, ADAM30, ADAM32, ADAMTS17, ADAMTSL4, ADCK2, ADCY10, ADGRA3, AFAP1, AGRN, AKAP10, AKT1, AKT2,
ALAS1, ALAS2, ALG1, ALG11, ALG1L1P, ALG1L2, ALG2, ALPK1, AMH, ANAPC1, ANKEF1, ANKHD1, ANKRD17, ANKRD44, ANKRD54, APBB1IP, APC, APC2, ARAP1, ARAP2, ARAP3, ARF1, ARF3, ARF4, ARF5,
ARF6, ARHGAP15, ARHGAP27, ARHGAP45, ARL1, ARL10, ARL11, ARL13B, ARL14, ARL15, ARL16, ARL17A, ARL17B, ARL3, ARL4A, ARL4C, ARL4D, ARL5A, ARL5B, ARL5C, ARL6, ARL8A, ARL8B, ARL9, ARRDC5,
ATAD2B, ATN1, ATP10D, ATP5PF, ATXN2, ATXN2L, AXIN1, AXIN2, AZI2, B3GNT9, BAG6, BAK1, BAZ2B, BCL10, BCL3, BDNF, BIRC6, BLNK, BMP10, BMP15, BMP2, BMP3, BMP4, BMP5, BMP6,
BMP7, BMP8A, BMP8B, BPTF, BRCA2, BRD2, BTK, BTLA, BUB1, BUB1B, BUB1B-PAK6, BUB3, CA7, CACNA1E, CACNG1, CADM3, CALM1, CALM3, CALML3, CAMK2B, CAMKK2, CARD11, CASK, CASKIN2, CASP1,
CASR, CBL, CBLB, CBLC, CCL5, CCNA1, CCNA2, CCNB1, CCND2, CCND3, CCNE2, CCR5, CCR6, CCR7, CD180, CD1D, CD2, CD22, CD24, CD244, CD247, CD28, CD3D, CD3G, CD4,
CD40, CD40LG, CD44, CD5, CD69, CD7, CD79B, CD80, CD86, CD8A, CD96, CDC20, CDC34, CDC42, CDC7, CDK12, CDK2, CDK3, CELF6, CENPE, CERS1, CFL1, CFL2, CHEK1, CHKA,
CHKB, CHST2, CIITA, CLIC1, CLIC2, CLIC3, CLIC4, CLIC5, CLIC6, CLIP4, CLK1, CLK2, CLK3, CLK4, CLNK, COMMD8, COMTD1, CORIN, COX7B2, CPA1, CPA2, CPA3, CPA4, CPA5, CPB1,
CPB2, CPLANE2, CREB1, CREBBP, CRISP2, CRK, CRKL, CSF2RB, CSNK2B, CST7, CTLA4, CTNNA1, CTNNA2, CTNNB1, CTTN, CXCR3, CXCR5, CYCS, CYLD, CYTH4, CYTIP, DAAM1, DAAM2, DBH, DBNL,
DCDC2, DERA, DERL1, DERL2, DERL3, DIRAS1, DIRAS2, DIRAS3, DLG1, DLG2, DLG3, DLG4, DLG5, DMC1, DNAH14, DNAJB14, DNAJB4, DNAJC27, DNAJC6, DOCK2, DOCK8, DOK1, DOK2, DOK3, DOK4,
DOK5, DOK6, DOK7, DSTN, DUSP10, DUSP8, DVL1, DVL2, DVL3, DYNC1I2, DYNLL1, DYRK1A, DYRK1B, DYRK2, DYRK3, DYRK4, EFNA1, EFNA2, EFNA3, EFNA4, EFNA5, EFNB1, EFNB2, EFNB3, EGF,
EGFLAM, EGFR, EGR2, EGR3, ELF3, ELP3, ENO1, ENO2, ENO3, ENO4, EOMES, EP300, EPCAM, EPS8L1, EPS8L3, ERAS, ERBB2, ERBB3, ERBB4, ERLEC1, ETNK1, ETNK2, EYS, F2RL2, FAM174C,
FAM3D, FCER1G, FES, FGA, FGFR1, FGFR3, FGG, FHDC1, FKBP10, FKBP11, FKBP14, FKBP15, FKBP1A, FKBP1B, FKBP1C, FKBP2, FKBP3, FKBP4, FKBP5, FKBP6, FKBP7, FKBP8, FKBP9, FMN1, FMN2,
FMNL1, FN1, FOS, FOXP3, FPGT, FRAT1, FRAT2, FRMPD2, FRS2, FRS3, FRYL, FUT7, FYB1, FYN, G6PD, GABRA4, GABRB1, GAK, GALNT12, GAPDH, GAS7, GATA1, GATA2, GATA3, GCM2,
GDF1, GDF10, GDF11, GDF15, GDF2, GDF3, GDF5, GDF6, GDF7, GDF9, GEM, GFI1, GFI1B, GM2A, GNB5, GOLPH3, GOLPH3L, GOPC, GPI, GPN2, GPR174, GPR18, GPR180, GPR37L1, GPR65,
GPR83, GPT, GPT2, GRAP, GRAP2, GRAPL, GRB2, GREM1, GRID2IP, GRIP1, GRIP2, GRK1, GRK2, GRK3, GTF2I, GUCA1C, GUCY2F, GUK1, GYS1, GYS2, GZMB, H6PD, HACE1, HASPIN, HCLS1,
HDAC3, HDAC5, HELZ2, HEXIM1, HGS, HIC1, HIPK1, HIPK2, HIPK3, HIPK4, HLX, HPGDS, HRAS, HSH2D, HSP90AA1, HSP90AB1, HSP90B1, HSPA4L, HSPA8, HSPBP1, HSPG2, HTR1E, HUNK, ICOS, IFNG,
IGDCC3, IGF1, IGF2, IGHV3-11, IGHV3-15, IGHV3-43D, IGHV4-38-2, IGLL5, IGSF21, IGSF6, IKZF1, IKZF3, IKZF4, IL10, IL11RA, IL12RB1, IL12RB2, IL13, IL15, IL16, IL17A, IL17F, IL18R1, IL1B, IL2,
IL23R, IL2RA, IL2RB, IL4, IL5, IL6, IL7, IL7R, ILK, ILKAP, INF2, INHA, INHBA, INHBB, INHBC, INHBE, INPP4B, INPP5B, INPP5D, INPP5E, INPP5J, INPP5K, INPPL1, INS, INS-IGF2,
IPMK, IQCF1, IRS1, IRS2, IRS4, ITGAL, ITGAM, ITGB1, ITGB2, ITK, ITPKB, ITPKC, ITSN1, ITSN2, JAK1, JAK3, JCAD, JRK, JRKL, JUN, KCNJ6, KDM6A, KDM6B, KDR, KIAA1614,
KIF11, KIF13B, KIF16B, KIF20A, KIF20B, KIF23, KIT, KLB, KLF2, KLHL6, KLRD1, KLRK1, KNL1, KRAS, LASP1, LAT, LAX1, LCK, LCP2, LDAH, LEF1, LEFTY1, LEFTY2, LIME1, LLGL2,
LNX1, LNX2, LOC102724560, LONRF2, LPXN, LRGUK, LRIG1, LRIG2, LRIG3, LRIT1, LRIT3, LRR1, LRRC1, LRRC69, LRRIQ3, LRRK1, LRRK2, LTB, LY9, LYN, MAGI3, MAP2K1, MAP2K2, MAP2K4, MAP2K5,
MAP2K7, MAP3K15, MAP3K2, MAP3K21, MAP3K5, MAP3K6, MAP4K1, MAPK1, MAPK11, MAPK12, MAPK13, MAPK14, MAPK15, MAPK3, MAPK4, MAPK6, MAPK7, MAPK8, MAPK9, MARCHF11, MARK3, MCHR1, MCMDC2, MELK, MET,
MIB1, MIB2, MINDY2, MLEC, MLH1, MLH3, MLKL, MPDZ, MPP2, MPP3, MRAS, MRPL16, MSH2, MSH6, MSTN, MT-CO1, MTOR, MUTYH, MYBL1, MYC, MYD88, MYH11, MYLK2, MYPN, MYSM1,
NCF1, NCK1, NCK2, NCKAP1L, NELFCD, NEU2, NFATC1, NFKBIA, NFXL1, NGF, NHERF1, NHERF2, NHERF4, NIM1K, NIPAL1, NKG7, NLN, NME8, NODAL, NR3C1, NRAS, NRBP1, NTF3, NTF4, NUMB,
NUMBL, NUP37, OCRL, ODC1, OS9, OSBPL5, OXSR1, P2RX1, P2RX4, P3H4, PAAF1, PAG1, PAK1, PAK2, PAK3, PAK4, PAK5, PALS2, PAPLN, PARD3, PARD3B, PARD6A, PARD6B, PARD6G, PASK,
PATJ, PBK, PCDHGB6, PCDHGB7, PDIK1L, PDK1, PDK2, PDK3, PDK4, PDLIM1, PDP1, PDP2, PDPK1, PDYN, PDZD11, PDZD2, PDZD7, PDZK1, PFKFB1, PFKFB3, PGD, PGLS, PHGDH, PHKA2, PHLPP1,
PHLPP2, PI3, PI4KB, PIDD1, PIGA, PIGP, PIK3C2A, PIK3C2G, PIK3C3, PIK3CA, PIK3CB, PIK3CD, PIK3CG, PIK3R1, PIK3R2, PIK3R3, PIK3R4, PIM1, PIM2, PIM3, PIP5K1B, PKLR, PKM, PKMYT1, PLA2G2A,
PLCB1, PLCB2, PLCB3, PLCB4, PLCD1, PLCD3, PLCD4, PLCE1, PLCG1, PLCG2, PLCH1, PLCH2, PLCL1, PLCL2, PLCZ1, PLD1, PLD2, PLEK, PMS1, PMS2, POLD1, POU6F1, PP2D1, PPARG, PPEF1,
PPEF2, PPM1A, PPM1B, PPM1D, PPM1E, PPM1F, PPM1G, PPM1K, PPM1L, PPM1N, PPP1CA, PPP1CB, PPP1CC, PPP2CA, PPP2CB, PPP2R5A, PPP2R5B, PPP2R5C, PPP2R5D, PPP2R5E, PPP3CA, PPP3CB, PPP3CC, PPP4C, PPP5C,
PPP5D1P, PPP6C, PPTC7, PRF1, PRKAA1, PRKAA2, PRKCQ, PRKDC, PRKG1, PRKN, PSD4, PTEN, PTK2, PTK2B, PTPA, PTPN1, PTPN11, PTPN12, PTPN13, PTPN14, PTPN18, PTPN2, PTPN20, PTPN21, PTPN22,
PTPN23, PTPN3, PTPN4, PTPN5, PTPN6, PTPN7, PTPN9, PTPRA, PTPRB, PTPRC, PTPRCAP, PTPRD, PTPRE, PTPRF, PTPRG, PTPRH, PTPRJ, PTPRK, PTPRM, PTPRN, PTPRN2, PTPRO, PTPRQ, PTPRR, PTPRS,
PTPRT, PTPRU, PTPRZ1, PXN, PYGB, RAB11A, RAB11B, RAB12, RAB14, RAB25, RAB2A, RAB2B, RAB39A, RAB39B, RAB42, RAB4A, RAB4B, RABGAP1, RABGEF1, RABL2A, RABL2B, RAC1, RAC2, RAC3, RAD51,
RAD51B, RAD51C, RAD51D, RAG2, RALA, RALB, RAP1A, RAP1B, RAP2A, RAP2B, RAP2C, RAPGEF1, RASA2, RASD1, RASD2, RASGRF1, RASGRF2, RASGRP1, RASGRP3, RASGRP4, RASL10A, RASL10B, RASL11A, RASL11B, RASL12,
RASSF5, RBAK, RCN1, REL, REM1, REM2, RERG, RERGL, RESP18, RET, RGS1, RGS10, RGS11, RGS12, RGS13, RGS14, RGS16, RGS17, RGS18, RGS19, RGS2, RGS20, RGS21, RGS3, RGS4,
RGS5, RGS6, RGS7, RGS8, RGS9, RHBDL3, RHEB, RHEBL1, RHOA, RHOB, RHOBTB1, RHOBTB2, RHOBTB3, RHOC, RHOD, RHOF, RHOG, RHOH, RHOJ, RHOQ, RHOT1, RHOT2, RHOU, RHOV, RIOK1,
RIOK2, RIT1, RIT2, RND1, RND2, RND3, RORC, RPE, RPIA, RPL10, RPL10L, RPS6KB1, RPS6KB2, RPS6KC1, RRAD, RRAS, RRAS2, RSPO2, RSU1, RUFY1, SAMD5, SAMSN1, SASH1, SASH3, SDR39U1,
SDR42E1, SDR42E2, SEC61B, SELL, SERPINA4, SFN, SGK1, SGK2, SGK3, SH2D1A, SH2D1B, SH2D2A, SH3BP5, SH3KBP1, SHANK1, SHANK2, SHC1, SHC2, SHC3, SHC4, SIL1, SIN3A, SIT1, SKAP1, SKP1,
SLAIN2, SLAMF1, SLAMF6, SLC10A4, SLC11A1, SLC11A2, SLC12A2, SLC16A6, SLC26A3, SLC27A2, SLC27A5, SLC27A6, SLC2A1, SLC67A1, SMAD4, SMAD7, SMG1, SOCS1, SOCS6, SOS1, SOX13, SPNS3, SRC, SRPK3, SSH2,
SSPN, ST6GALNAC1, STAP1, STAT1, STAT3, STAT4, STAT5A, STAT5B, STAT6, STK10, STK11, STK17B, STK32A, STK35, STK38, STK40, STMN1, SULT1E1, SYK, SYNJ1, SYNJ2, SYNJ2BP, TAB1, TADA2A, TADA2B,
TAF7, TAF7L, TAGAP, TALDO1, TAMALIN, TBCE, TBKBP1, TBR1, TBX21, TCF7, TCP11, TEC, TEN1-CDK3, TESK2, TGFB1, TGFB2, TGFB3, TH, TIGAR, TIGD2, TK1, TKT, TKTL1, TLR1, TLR10,
TLR2, TLR3, TLR4, TLR5, TLR6, TLR7, TLR8, TLR9, TMEM115, TMEM87B, TMPRSS11A, TMPRSS11E, TMPRSS11F, TNF, TNFRSF11A, TNFRSF9, TNFSF11, TNK1, TNK2, TNS1, TP53, TP53RK, TPI1, TRAF7, TRAP1,
TRAPPC11, TRIB1, TRIB2, TRIB3, TRIM23, TRIM63, TRIM67, TRRAP, TSC22D3, TSKU, TSPAN6, TSPOAP1, TSPYL1, TSR2, TSSK1B, TSSK2, TSSK3, TSSK4, TSSK6, TTBK2, TWF1, UAP1, UAP1L1, UBASH3A, UBASH3B,
UBE2A, UBE2B, UBE2C, UBE2D1, UBE2D2, UBE2D3, UBE2D4, UBE2E1, UBE2E2, UBE2E3, UBE2G1, UBE2I, UBE2J1, UBE2K, UBE2L3, UBE2L6, UBE2N, UBE2O, UBE2R2, UBE2S, UBE2T, UBE2U, UBE2W, UBE2Z, UBE4A,
UBE4B, UCP2, UCP3, UFSP2, UGP2, UNC45B, UNC79, USH1C, USP32, VASP, VAV1, VAV2, VAV3, VPREB1, VPS35, VRK2, WAS, WASL, WDR64, WEE1, WHRN, WRAP73, XCL2, XDH, XRCC3,
XYLB, YTHDC1, YWHAB, YWHAE, YWHAG, YWHAH, YWHAQ, YWHAZ, ZAP70, ZBED1, ZBTB16, ZBTB32, ZBTB7B, ZC3H12C, ZCCHC13, ZCCHC7, ZCCHC9, ZFPM2, ZFYVE1, ZFYVE19, ZNF2, ZNF22, ZNF33A, ZNF33B, ZNF618,
ZNF622, ZW10, ZWILCH
